Organism: Homo sapiens
Source: CellMarker 2.0
Tissue: Brain
Condition: normal

Marker genes (1):
- PROM1 (prominin 1): reported as CD133; experiment (PMID 33452207)

Cell type: Mesenchymal stem cell, Brain
Cell Ontology: CL:0000134
Papers: Identification of neuroblastoma cell lines with uncommon TAZ +/mesenchymal stromal cell phenotype with strong suppressive activity on natural killer cells. Journal for immunotherapy of cancer 2021 (PMID 33452207)
